Gene list: Rhizomelic chondrodysplasia punctata type 3
Species: Homo sapiens
Database: Enrichr library Rare Diseases GeneRIF ARCHS4 Predictions
Set type: genes associated with a disease
Resource: https://www.ncbi.nlm.nih.gov/gene/about-generif

Genes (200):
ABL1, AC005943.2, ACLY, ACO1, ADAM9, AFG3L2, AHCY, ALDH18A1, AP2B1, APP, ARHGAP35, ASCC3, ASPN, ATRN, BLTP2, BPNT2, BTBD1, CALU, CANX, CAPRIN1, CARM1, CCAR2, CCT3, CCT7, CDC42BPB,
CDC50A, CDH2, CDK16, CHD4, CKAP5, CLIC4, CLTC, COL1A1, COL1A2, COL3A1, COL4A2, COL5A1, COL5A2, CS, CTHRC1, CTNNA1, CTNNB1, DAG1, DBN1, DDB1, DESI2, DHX9, DLAT, DYNC1H1, EEF1G,
EEF2, EIF3A, EIF3B, EIF4B, EIF4G1, EIF4H, ETF1, EXT2, FADS2, FAM168B, FKBP10, FSTL1, FUBP3, FXR1, GALNT1, GALNT2, GANAB, GCN1, GDI2, GLUD1, GNB1, GPR107, GSK3B, GTF2I, GTF2IP4,
GTF3C1, HDGF, HDLBP, HMGN1, HNRNPA1, HNRNPA3, HNRNPK, HNRNPU, HS2ST1, HSPD1, HTATSF1, IARS2, ICE1, ICMT, IGFBP2, INCENP, IPO5, IPO7, ITGAV, ITGB5, JPT2, KDELR2, KDM1A, KHSRP, KIF5B,
KIRREL1, KPNB1, LAMB1, LAMB2, LAMC1, LMAN1, LMNB1, LMNB2, LRPPRC, LRRC59, LSM14A, MAP4, MCM4, MED14, MEGF8, MFN2, MLEC, MPZL1, MRC2, NAP1L1, NCKAP1, NDC1, NFE2L1, NOMO1, NONO,
NOP9, NRAS, NUP205, P4HA1, PANK3, PARP1, PDIA4, PDIA6, PES1, PGAM1, PGM1, PHKA1, PKM, POFUT1, PPP1CC, PRDX6, PRKDC, PSMD3, PTK7, PTMS, PTPN11, RAD23B, RAI14, RCN1, SCARB2,
SCD, SCRN1, SEC61A1, SENP3, SEPTIN10, SEPTIN2, SERBP1, SERPINH1, SH3PXD2B, SHBG, SHMT2, SLC39A7, SMARCA5, SMARCD1, SND1, SPARC, SRSF1, SSRP1, ST13, STARD7, STK25, STT3B, SYNCRIP, TEAD1, TENM3,
TM9SF3, TMEFF1, TNPO1, TOMM20, TPM2, TRIM28, TRIM44, UBA2, UBE2E1, UBFD1, UBQLN1, UHRF1, UNC119B, USO1, USP5, VARS1, VCP, VDAC1, WDR5, XPO1, XPOT, YBX1, YES1, ZFYVE9, ZNF664
